IMAGe syndrome
Rattus norvegicus, Rat Genome Database disease ontology annotations

A syndrome that is characterized by intrauterine growth restriction, metaphyseal dysplasia, adrenal hypoplasia congenita, genital abnormalities and has material basis in heterozygous mutation in the CDKN1C gene.

Identifier: DOID:0050885
Synonyms: Adrenal Hypoplasia, Cytomegalic Type; IMAGE; intrauterine growth restriction, metaphyseal dysplasia, adrenal hypoplasia congenita, genital abnormalities; intrauterine growth retardation, metaphyseal dysplasia, adrenal hypoplasia congenita, and genital anomalies
Parent terms: is a syndrome; is a osteochondrodysplasia; is a Urogenital Abnormalities; is a Fetal Growth Retardation; is a Adrenal Insufficiency
Evidence codes: ISO sequence orthology

Genes annotated directly (1):
- Cdkn1c (cyclin-dependent kinase inhibitor 1C): ISO from OMIM; ISO from ClinVar PMID:17576681; ISO from CTD PMID:22634751
